glutathione transferase activity
Homo sapiens, Harmonizome dataset GO Molecular Function Annotations 2023

Catalysis of the reaction: R-X + glutathione = H-X + R-S-glutathione. R may be an aliphatic, aromatic or heterocyclic group; X may be a sulfate, nitrile or halide group. (Gene Ontology, GO_0004364)

Link: http://amigo.geneontology.org/amigo/term/GO:0004364
Set type: molecular function
Association: gene-molecular function associations from curated gene annotations
Measurement: association by literature curation

Genes (29):
GSTM4, LTC4S, GSTZ1, GSTA5, GSTA1, GSTA3, GSTO2, GSTM3, GSTT4, MGST2, GSTK1, GSTM2, GSTM1, GSTT2, MGST1, GSTO1, MGST3, CLIC2, HPGDS, GSTP1, PTGES, LANCL1, GSTA2, GSTT1, GSTM5,
GSTA4, GSTT2B, ALOX5AP, SH3BGRL3
